Organism: Danio rerio
Source: Gene Ontology annotations
Aspect: biological process
Evidence codes: IBA biological aspect of ancestor

Genes annotated directly (2):
- fermt3b (FERM domain containing kindlin 3b): involved in, IBA
- fermt3a (FERM domain containing kindlin 3a): involved in, IBA

GO term: regulation of cell-cell adhesion mediated by integrin
Any process that modulates the frequency, rate, or extent of cell-cell adhesion mediated by integrin.
Identifier: GO:0033632
Synonyms: regulation of cell-cell adhesion mediated by integrin complex
Parent terms: is a regulation of cell-cell adhesion; is a regulation of cell adhesion mediated by integrin
Regulates: regulates cell-cell adhesion mediated by integrin
